Organism: Arabidopsis thaliana
Source: Gene Ontology annotations
Aspect: molecular function
Evidence codes: IDA direct assay

Genes annotated directly (1):
- AT1G50510 (indigoidine synthase A family protein): enables, IDA PMID:31907295

Further genes annotated to more specific terms (1):
PMEPCRA

GO term: RNA glycosylase activity
Catalysis of the hydrolysis of N-glycosidic bonds in an RNA molecule.
Identifier: GO:0030597
Parent terms: is a hydrolase activity, hydrolyzing N-glycosyl compounds; is a catalytic activity, acting on RNA
Child terms with annotated genes: rRNA N-glycosylase activity (1)
